# Signaling by FGFR4

Organism: Rattus norvegicus
Source: Reactome, Enrichment Map gene sets
Note: members projected from human orthologs

Genes (41):
Braf, Cbl, Fgf1, Fgf16, Fgf17, Fgf18, Fgf19, Fgf2, Fgf20, Fgf23, Fgf4, Fgf6, Fgf8, Fgf9, Fgfr4, Frs2, Frs3, Gab1, Grb2, Hras, Klb, Kras, Mapk1, Mapk3, Mknk1,
Nras, Pik3ca, Pik3r1, Plcg1, Ppp2ca, Ppp2cb, Ppp2r1a, Ptpn11, Rps27a, Shc1, Sos1, Spry2, Src, Ubb, Ubbl1, Ubc

Identifier: 10184799
